Tet1 (tet methylcytosine dioxygenase 1)
Mus musculus, ChIP-Atlas target genes

Method: ChIP-seq peaks within 1 kb of the transcription start site, averaged over public experiments; at most 1,000 genes are listed

Genes ranked by mean peak score (1000):
Sfi1, Fosb, Hoxd11, Sspn, Sgpl1, Dux, Zfhx3, Tbx3, Sppl2a, Eomes, Gm3739, Sema5b, Gm2237, Prdm6, Pax9, Nfix, Oasl1, Erdr1x, Pitx1, Foxf1, Pbk, Dynlt2a2, Dynlt2a3, Tfap2a, Sox21,
Kirrel1, Setd1a, Fev, Asmt, Tcte3, Pdia3, Catsper2, Dmrt3, Zic2, Etv6, Mcph1, Sema6a, Cbx4, Klf5, Kmt2a, Ermardl1, Pdia5, Rrs1, Hivep2, Rps29, Ermardl2, Gm3667, Skor1, 2610042L04Rik, Irx2,
Pus10, Lhx5, Pax2, Vmn2r4, Herc4, Prox1, H2-Q8, H2-Q6, Hoxc11, Lamp1, Svop, Ttc9, Atxn2l, Ttc9c, Hnrnpul2, Lrp1, Gar1, Zfand3, Hspa8, Upf2, Snrnp70, Smarce1, Irf2, Ppp2r5a, Atosa,
Smarca5, Ssbp2, Tbrg1, Tut7, Gm3500, Tra2b, Nutf2, Iqsec3, Usp22, Cachd1, Tet1, Eprs1, Vamp4, Immt, Crebzf, H2-Q9, H2-Q7, Ermard, Hoxd3, Vps33a, Zbtb11, Zfp978, Txnl4a, Naa12, Bin1,
Fam13b, Cluh, Hoxc5, Ptpn13, Hspa4, Pkp4, Stk31, Klhl24, Zfp467, Mfsd1, Pgm2l1, Myo1b, Ldb1, Ap1g1, Gm51573, Brpf1, Rnf38, Cnbp, C1qbp, Meiosin, Ptpn9, Il17rd, Susd6, Gne, Ndel1,
Arih2, Nek2, Dynll2, Dnajb4, Pierce2, Ccpg1, Sycp1, Gm3752, C2cd2, Pax7, Gmcl1, Degs1, Xpot, Washc2, Chgb, Gm10406, H2-T7, Ccnf, Cbx8, Adpgk, Tpp2, Xpo5, Polh, Dhx33, Tasor,
Ranbp2, Serf2, H13, Tmem132b, Cd47, Anapc10, Abce1, Hsp90aa1, Cad, Slc30a5, Crk, Rabgap1l, Xpnpep3, St13, Kpna2, Stat3, Erbb3, Rbm39, Cnot6, Vcpip1, Sod2, Mkrn1, Kmt2c, Ube2g1, Naa16,
Dhx9, Gtf3c4, Ddx31, Gpbp1, Eif3a, Hps6, Rgl1, Wdr45b, Rab6a, Ptpn3, Akap1, Kmt5b, Runx1t1, Clasp2, Tex10, H3f3b, Ppp3cb, Adam10, Pprc1, Six4, Hmga2, Mael, Fam53a, Robo1, Zfp367,
Gemin4, Dbil5, Rtn4, Atad2, Tut4, Zmym6, Heatr3, Atp1a1, Slc25a23, Mrm1, Rc3h1, Atp6v1h, Spryd3, Cox5a, Kmt2d, Slc25a36, Fam117a, Yars1, S100pbp, Setd2, Lrp2, Ebf1, Rnf7, Cecr2, Arf3,
Get1, Polk, Cert1, Zfp398, Rbmxl2, Nfyc, Trim39, Odf2, Tomm20, Ncor1, Fxr2, Sugp2, Cdan1, Armc6, Hjurp, A730008H23Rik, Tmem11, Pcmt1, Hnrnpf, Serp1, Gadd45a, Eif2a, Dab1, Nptn, Pibf1,
Dis3, Wnk1, H2bc18, Maneal, Dlat, Fkbp1a, Pigl, Cdv3, Ndrg3, Slc16a1, Stk38, Gss, Atad3a, Psma5, Matr3, Rptor, Insr, Slc10a7, Rbmxl1, Gpn3, Fam216a, Eif4b, Arhgap12, Panx1, Cd302,
Mtdh, H4f16, Mtx2, Prdm4, Txndc11, Sugct, Mplkip, Pmm1, Lrrc57, Haus2, Rnf14, Setx, Hspa12a, Eno4, Cct8, Rsrp1, Supt16, Cherp, Cd164, Itgb1, Gfra2, Gramd1b, Dennd1a, Synj1, Trim37,
Map3k2, Ccdc91, Cacng2, Cct4, Ube2h, Zfat, Vcl, Pgam1, Psmd3, Uchl5, Ro60, Erbb2, Hspe1, Hspd1, Ddhd2, Ankhd1, Npm1, Tfrc, Pura, Mzt1, Bora, Uri1, Meis2, Zfp451, Thap12,
Slc35f2, Cops3, Cenpf, Tm9sf2, Tmcc3, Morc2a, Tsen15, Ttll5, Erg28, Ciart, Trim44, Oga, Arid4a, Strn, Khdrbs1, Gatad2a, Ifrd1, Ccdc107, Kras, Seh1l, Amdhd2, Lrrc59, Gm3488, Rsbn1, Cbx1,
Gm3636, Ptges2, Fam222b, Espl1, Epc1, Mybl2, G3bp2, Abl1, Kdm5a, Arhgap35, Mme, Ccdc88a, Dnajc16, Raf1, H3c13, Gnl2, Gm17266, Wt1, Afg3l2, Srsf7, Slc39a11, Mxi1, Srp54c, Srp54b, Irx3,
Fut10, Timm9, 2700049A03Rik, Trpm3, Kat7, Lipt2, Eif2b3, Arpc5, Msh4, Mri1, Dap3, Ddx42, Ccdc47, Zc3h7a, Suz12, Dgke, Kansl2, Sp3, Tlcd3a, Kdm5b, Desi2, Lrp12, Gabarapl2, Med26, Slc45a3,
Nup50, Kctd1, Eaf2, Trp53bp2, Napa, Psmd11, Mcl1, Fam20b, Chka, Naa60, Msh6, Atic, Cacul1, Psmg2, Cep76, Vps26b, Ncapd3, Tbcd, Pus7, Efcc1, Canx, Thoc1, Tex30, Sec24a, Ttc3,
Pigp, Tatdn2, Ccnl1, Max, H2bc4, H2ac6, Hsph1, Mex3b, Hormad1, Gmnn, Slc25a3, Hdlbp, Klf10, Marchf8, Sft2d3, Cep78, Cbx3, Scaf4, Kansl3, Ggnbp2, Larp4, Ube2d3, Dnaja1, Copb1, Brwd1,
Fut2b, Smim14, Pabpc1, Dennd6a, Rrn3, Zdhhc2, Rnf2, Prkg1, Dnajb1, Trp53bp1, Tomm70a, Ankrd28, Snrpa1, Tasp1, Cnot3, Zmynd19, Dnajc6, Ddx55, Morf4l1, Snx12, Slc4a11, Med13, Ap1b1, Rhbdd3, Ppp1r2,
Ewsr1, Trim52, Rragc, Ivns1abp, Oat, Trpm7, Rbpms, Tmem181a, Esco1, Matcap2, Enc1, Zfp869, Tex12, Sptan1, Ptpn14, Eif5b, Naca, Hps3, Btbd9, Rrm1, Ier2, Prdx6, Vcf1, Mtnap1, Rab39a,
Cnot8, Snu13, Kif23, Serbp1, Ywhae, Brca2, Apbb1, Prpf38a, Orc1, Dnajc1, Brd10, Ttc14, Smg1, Ubxn1, Rrp1b, Eif4ebp2, Eif4a1, Gdpd1, Ube2k, Foxp4, Slc25a31, Cltc, 9130401M01Rik, Mynn, Wtap,
Ccnl2, Zmiz1, Dus2, Dnajb12, Ddx28, Rab5if, Slc35e2, Ramac, Dscc1, Tmem175, Gak, Nvl, Nasp, Naa50, Atp6v1a, Akap10, Phc3, Capn7, Phkb, Phc1, Itfg1, Ran, Nfat5, Ero1a, Elf2,
Ipo7, Slc12a6, Sinhcaf, Pde8a, Csnk2a1, Arih1, Tbl1xr1, Ppm1g, Tmf1, Phf10, Insig1, St3gal4, Pdf, Ube2r2, Rock1, Pcx, Tax1bp1, Commd1, Spo11, Trim25, Nudt19, Naf1, Csnk1a1, Slc9d1, Rad23b,
Dcun1d2, Mthfd2, Emsy, Cavin3, Tmx2, Med19, Asah1, Fem1b, Slc25a32, Nup153, Dcaf13, Epb41, Atp13a1, Sf3b1, Crtap, Hspa9, Hbp1, Dock9, Gdi2, Zcchc7, Gemin5, Zbtb35, Urb2, Taf5l, Zfp57,
Tef, Lsm1, Baz1b, Bag4, Atl2, Ctif, Shoc2, Bbip1, Arrb2, Plekha7, Vps33b, Ticrr, Map2k1, Snx3, Nf2, Kcnt2, Lmnb1, Hnrnpa2b1, Tmem132a, Sall4, Ccdc117, Mov10l1, Hsp90ab1, Vegfc, Rgs8,
Maml1, Urgcp, Exd1, Ddb1, Chp1, Txndc9, Lta4h, Prmt7, Usf1, Wipi2, Atf4, Sgpp2, Dstyk, Prpf3, Celf1, Zfyve9, Zfp655, Kpnb1, Zfp622, Tspyl1, Egr4, Brsk1, Hint1, Eefsec, Tead4,
Wbp11, Raet1e, Raet1a, BC049715, Srp9, Spaca1, Plpp6, Bicd1, Spata6l, Arf4, Slc29a2, Mtfr1l, Eif4h, Clk1, Rabep1, Camk1d, Anks1b, Srsf11, Phrf1, Nufip2, Eci1, Imp3, Eif5a, Sap30, Wwc2,
Nr6a1, Hmox2, Foxj3, Parp6, Fosl1, Tex2, Oser1, Osbpl1a, Sirpa, Dcaf10, Cfap298, Camsap2, Alkbh5, Utp14b, Acsl3, Deptor, Utp18, Mbtd1, Rmi1, Hnrnpk, Dym, Rubcn, Sdha, Prkab2, Ccdc127,
Sntb1, Mrps15, Parp1, Mllt10, Idh1, Fus, Ddx39b, Ubn1, Glyr1, Ap1ar, Azin1, Zfp281, Itprid2, Prmt3, Prickle1, Cdiptos, Cdipt, Senp2, Mob4, Trpc4ap, Flvcr1, Lactb, Tpr, Odr4, Gigyf2,
Otud4, Gspt1, Gphn, Smtnl2, Rpl32, Dffb, Rsf1, Rnaset2b, Per2, Hnrnph1, Cpeb3, Aamdc, Ndufc2, Idh2, Arf1, Styx, Dars1, Commd7, Cnih4, Trp53rkb, Rpl17, Ankrd10, Kdm4c, Ahdc1, Gid8,
Dido1, Rcl1, Man2c1, Cmss1, Znrf1, Spcs1, Glt8d1, Tsku, Sgsm3, Ddx5, Aff1, Rimklb, Fbxw11, Fbxo22, Clk4, BC049762, Edem3, Rad18, Ubfd1, Ears2, Trip12, Psen2, Pms1, Ormdl1, Fbxo36,
Nrbp1, Aspm, Pdik1l, Sbno1, Exoc2, Diaph1, Smarcc1, Eif3b, Rab11a, Rps27l, Crebrf, Leng8, Fubp1, Srsf6, Mpv17l, Elavl1, Anapc5, Acp6, Pknox1, Mrps35, Gid4, Eps15l1, Bcl10, Rpl19, Lhx2,
Map4, Ccni, 2010109A12Rik, Slf2, Mlh1, Epm2aip1, Uqcrq, Stard7, Trappc9, Pacc1, Nfatc2ip, Ptdss1, Mterf3, Clta, Smo, Lig3, Ywhaq, Gpam, Pa2g4, Hnrnpm, Sugp1, Mau2, Larp1, Lsm14a, Rab5a,
Pigw, Myo19, Ssh2, Slc6a9, Oaz1, Ube2l3, Rab3gap2, Rab34, Ube2q1, Clcn3, Wapl, Taco1, Hnrnpab, Fubp3, U2af2, Rnaset2a, Gcnt2, Vdac2, Hdgf, Pou3f2, Pdpr, Ints13, Fgfr1op2, Sub1, Rad54l2,
Prelid3a, Slc11a2, Atg16l1, Prep, Phyh, Ubr5, Frg2f1, Bnip2, Ankrd12, Dclre1b, Ap4b1, Dse, Mto1, Dync1i2, Shcbp1l, Riok1, Cage1, Set, Fbxl20, Cyp2u1, Zbtb8os, Ust, Usp43, Syncrip, Rbbp4,
Rnf187, Nxf1, Hnrnpr, Gnpda1, Shprh, Polg2, Nsfl1c, Lbr, Edem1, Asxl2, Zc3h6, Chn2, Specc1, Pdxdc1, Cacybp, Jtb, Srsf2, Smpd4, Xpo1, Pikfyve, Zfp786, Phactr4, Ncoa2, Patl1, Gls,
Gabpb1, Cnot1, Rtn3, Uba2, Pals1, Mfsd11, Dlc1, Rnf138, Glg1, Wdr12, Gmfb, Carf, Zscan29, Pcca, Gm3411, Asb8, Taf5, Pdcd11, H1f2, Frat1, Atp5mk, Rai1, Caprin2, Pkp1, Ep300,
Cers6, Unc13b, Nucleolin, Med11, Vgll4, Cbx2, Notch2, Tcf3, Sumo1, Pdcd2l, Btbd8, Anxa6, Zzef1, Zfp82, Hsf1, Fam168a, Dcaf12, Cyb5d2, Bop1, Mthfd1l, Cnot2, Rnmt, Lmbr1l, Mims1, Dcaf7,
Tmem214, Tmem106b, Yap1, Htt, Zfp637, Timm23, Rbbp6, Parg, Dpp8, Cand1, Rps20, Rbl1, Npepps, Glul, Pcnp, Abcf2, Rbm17, Malt1, Trir, Stk3, Luzp1, Klf11, Fyttd1, Tcp1, Qser1,
Mrpl18, Fitm2, Exoc6b, Nxn, Htra2, 2310033P09Rik, Ccn2, Ylpm1, Stk39, Pnn, Nup54, Epn1, Tfap2d, Nus1, Pigm, Tmem131l, Tcp11, Tubd1, Rps6kb1, Idh3a, Rabgap1, Prpf4b, Asic4, Slc1a4, Ppp1r35
